Organism: Homo sapiens
Source: Enrichr library Rare Diseases AutoRIF ARCHS4 Predictions
Set type: genes associated with a disease
Resource: https://amp.pharm.mssm.edu/geneshot/

Genes (200):
ACSL1 ADA2 ADAM8 ADCY7 ADGRE2 ADGRE5 ADORA2A AMPD3 AOAH AP5B1 APOBR APOL3 AQP9 ARAP1 ARHGAP27 ARHGAP30 ARHGAP4 ARHGAP45 ARRB2 BCL3 C1QC C3AR1 C5AR1 CASP5 CCR1
CCR5 CCRL2 CD274 CD4 CD40 CD53 CD68 CEBPB CORO1A CSF1R CSF2RB CSK CTSS CTSZ CYBA CYBB CYTH1 CYTH4 DHX58 DOCK2 EFHD2 EHBP1L1 EHD1 ELF4 ELL
EMILIN2 FCER1G FCGRT FERMT3 FGR FMNL1 GBP2 GMIP GNAI2 GPR132 GPR84 GPSM3 GRAMD1A GRK2 GRN HCK HCLS1 HELZ2 HLA-A HLA-B HLA-DRB1 HLA-E ICAM1 IFI30 IFNGR2
IL10RA IL17RA IL1RN IL4R IL6R IRF1 IRF5 IRF7 IRF9 ISG20 ITGAX KLF13 LAPTM5 LCP1 LCP2 LGALS9 LILRA6 LILRB1 LILRB2 LILRB3 LILRB4 LITAF LRRC25 LSP1 LYN
MAN2B1 MAPKAPK2 MGAT1 MMP19 MOB3C MPEG1 MSC MVP MX2 MYO1F MYO1G MYO9B NADK NCF1 NCF1B NCF1C NCF2 NCF4 NCKAP1L NFKB1 NFKB2 NFKBIE NINJ1 NLRC5 NOD2
NPL OAS1 OAS2 OGFR OSCAR PARP10 PARP12 PARP14 PFKFB3 PIK3AP1 PIK3R5 PILRA PIM3 PLAUR PLCB2 PLEKHO1 PLEKHO2 PPM1M PPP1R18 PRKCD PSAP PTAFR PTPN6 RAPGEF1 RASSF5
RELB RHOG RIN3 RNF19B RPS6KA1 SBNO2 SECTM1 SH3BP1 SIGLEC1 SIGLEC9 SIRPA SLAMF7 SLC15A3 SLC2A6 SLC43A2 SMAP2 SPI1 SQOR STAT5A STAT6 STK40 STX11 STXBP2 TAP1 TBXAS1
TCIRG1 TEP1 TGFB1 THEMIS2 TICAM1 TLR2 TLR8 TMEM127 TNFAIP2 TNFAIP8 TNFRSF14 TNFRSF1B TNIP1 TOM1 TRAF1 TRIM25 TYMP TYROBP UNC93B1 VASP VAV1 VSIR WAS WIPF1 ZC3H12A

Gene list: Autoimmune myocarditis
